# ZNF566 (zinc finger protein 566)

Organism: Homo sapiens
Source: ChEA3 tissue library, innate immunity
Content: genes co-expressed with the factor in samples of this tissue

Co-expressed genes (300):
IGKV3-11, EEF1DP1, GLRA1, BCO1, PSMD10P1, RP11-201O14.1, ADH1C, CEACAMP3, CTD-2350C19.5, PABPC1P6, FAM27D1, PABPC1P12, RP13-1056D16.2, CTD-2611O12.6, RP11-1217F2.22, AC002310.10, PABPC1P13, AC093166.2, RP11-10F11.3, CTC-352P4.1, OR4C9P, UBTFL5, PABPC1P9, OR1E1, CTD-3018O17.5,
PABPC1P8, RP11-156G14.6, IGHV3-20, RP11-93I21.2, AL355480.1, FAM218A, RP11-737O24.3, RP11-395P16.1, CRYBA1, ZBTB24, RP11-241F15.1, ACSM3, DSG1, AC233755.2, RP11-314N13.10, PLIN1, RP11-648O15.1, AC009961.5, KB-1027C11.4, UBTFL1, MTND5P19, ACSM1, CFL1P5, RP11-161H23.8, CFAP100,
ZMYM1, PGBD1, RPL23AP75, NRAP, PCNAP3, ZDHHC23, RP11-674I16.2, XXBAC-B33L19.15, RP11-822E23.6, NRIP2, PSMC1P5, RBM11, FDPSP8, LLNLR-285B5.1, LRRC37A11P, HSPE1P27, GLYATL1P2, MTND5P9, CCDC32, ZSCAN12, SETP10, ADAMTS6, OR7A17, IGKJ5, ELK4,
ARL9, ENPP7P8, TBC1D29P, MDH1B, OAZ3, C12orf42, SMIM10, TLL2, DMRT1, RPS3AP44, RPL39P36, CTD-2207O23.12, RP1, ZNF599, RP11-159F24.2, ZNF33B, ARHGAP42P5, PABPC1L2A, ABCB1, CTD-2616J11.11, IGKV3D-11, DDX6P2, RNPS1P1, IGKJ3, COA1,
RP11-61D1.3, ZNF136, DIPK2B, RPSAP76, TTC21A, AL132640.1, CNGA1, RP11-15B24.5, DUX4L45, RP11-371E8.4, MARK2P4, AC004381.8, AC011330.5, ACTL11P, HSD11B1L, IGHV3-43, IGHJ4, FGD3, IGKJ4, CACNA1I, FER1L5, TRIM61, ERCC5, IGHEP2, RPL9P3,
STIM1, GLYATL1, RGN, TM9SF1, GALNTL5, CTD-2192J16.17, CTA-313A17.2, BBIP1, CLDND2, SCTR, SYNE2, PLA2G4D, FBXO5, SUGP1, FAM86C1P, CDAN1, CCDC38, ZNF862, C4BPA, OFCC1, STX16-NPEPL1, DUX4L31, ZNF408, WNT7B, KASH5,
AP4M1, CRIPTO, ICA1L, RP11-278C7.1, TFAP2E, RP11-452D2.2, ALG1L1P, TENT5C, DDX31, RP11-495P10.10, RMDN1, KIAA0825, GLRA3, LIPE, AC016712.1, ARID2, LYRM2, RPS2P45, MTND5P35, DORIP1, ANGPT2, S1PR1, RP11-163E9.1, SGO1, CHMP1B2P,
RP11-16E23.4, ZYG11A, HMGB1P39, AGGF1P8, SLC7A13, SUCLG2P4, ELF3, HMGB1P3, TBC1D26, GS1-124K5.2, NEK10, RP11-729L2.2, AC000367.1, GRAPL, AC136289.1, RP11-646I6.3, RPP40, FXYD3, CEP104, RP11-694O4.1, AC009060.2, NTRK1, ZNF626, NOX4, RIPPLY3,
HNF4A, MYPN, HEATR4, CEACAM5, RP11-34P1.1, ENPP6, AL353662.1, PACRGL, BUD13, FOXI3, TGIF2, CATSPER2P1, GALNT15, RPL18AP15, CRYZL1, IGKJ2, RNLS, ABCC13, GTF2H2C_2, PIGL, CD160, SPATA31C1, SLC35A2, RP4-569D19.5, RBM15,
PAEP, LGI1, C8orf44, AC026248.1, LDHAL6A, RPUSD4, PXMP2, PLEKHG7, HCG27, DNAH14, AC241377.1, FAM27E3, NPAP1P2, GEMIN8, CTD-2006C1.13, TPH1, IGKJ1, CCDC198, DYDC1, RP11-9J18.1, TBC1D3B, SHQ1, BX004987.1, FRMD1, IGHM,
RP11-74M13.3, IGKV2D-36, RP1-81D8.4, AP000949.1, IGLV3-31, RP11-841C19.4, CREG2, RP11-25D10.1, RP11-66B24.3, AC009161.1, IGHVIII-67-2, NPAS1, WBP2NL, CTC-360J11.6, RPL7AP13, R3HCC1L, SLC52A3, RP11-104G3.2, RP13-644M16.5, RP11-324E6.4, SYNE4, CTD-2526A2.5, FBXO7, CEP43, RP11-598F17.2,
RP11-432M8.10, AC063956.1, AC063956.2, RP11-568A7.1, RP11-744J10.2, EGFEM1P, RP11-413N13.1, CT47A10, CT47A2, CT47A3, CT47A4, CT47A5, CT47A8, CT47A9, DEFB112, RP11-359P18.2, RP5-1021I20.7, SNX3P1Y, RP11-359P18.8, ATP1A4, YME1L1P1, AC137527.2, IGHD2OR15-2A, IGHD2OR15-2B, KRTAP19-9P
